Set: GOCC_MULTIVESICULAR_BODY
Species: Mus musculus
Database: MSigDB 2026.2.Mm, GO cellular component
Description: multivesicular body
Exact source: GO:0005771

Members (73):
Ctsm, Chmp4c, Gfra1, Abca3, Bst2, Chmp1b, Rab27a, Chmp7, Apoe, Ctsj, H2-Ab1, Chmp3, Sftpd, Sorl1, Steap3, Cst7, Cd300lg, Cst3, Crhr1, Mbl1, Gja1, Vta1, Ecpas, Ndfip2, Chmp6,
Pmel, Cts8, Sftpa1, Cd74, Slc2a4, Chmp1b2, Tpt1, Slc9a8, Laptm4b, Cts3, Atp13a2, Chmp2b, Lrat, Chmp4b, Sis, Mbl2, Nedd4l, Arap1, Tmem9, Nsg1, Ctsl, Chmp2a, Cd79a, Slc17a8, Egfr,
Prkar1b, Bloc1s6, Chmp5, Cd63, H2-DMb2, H2-DMa, Lrrk2, Zp2, Gimap5, Chmp1a, Prkar1a, Hgs, Rab11a, Rab27b, Sftpb, Crhbp, Abcb6, BC051665, Lamp1, Bace1, Acp3, Nsg2, Sftpc
